Organism: Xenopus laevis
Source: Alliance of Genome Resources disease annotations
Evidence codes: IEA electronic annotation

Associated genes (91):
- clu.L (clusterin L homeolog): marker via orthology, IEA based on CLU (Hsa)
- mmp3.L (matrix metallopeptidase 3 L homeolog): implicated via orthology, IEA based on MMP3 (Hsa) | marker via orthology, IEA based on MMP3 (Hsa)
- edn1.S (endothelin 1 S homeolog): marker via orthology, IEA based on EDN1 (Hsa)
- kdr.L (kinase insert domain receptor L homeolog): marker via orthology, IEA based on KDR (Hsa)
- hmgb1.L (high mobility group box 1 L homeolog): marker via orthology, IEA based on HMGB1 (Hsa)
- cav1.L (caveolin 1 L homeolog): implicated via orthology, IEA based on CAV1 (Hsa) | marker via orthology, IEA based on CAV1 (Hsa)
- rbp4.L (retinol binding protein 4 L homeolog): marker via orthology, IEA based on RBP4 (Hsa)
- vegfa.L (vascular endothelial growth factor A L homeolog): marker via orthology, IEA based on VEGFA (Hsa)
- pecam1.S (platelet and endothelial cell adhesion molecule 1 S homeolog): marker via orthology, IEA based on PECAM1 (Hsa)
- ptgs2.S (prostaglandin-endoperoxide synthase 2S homeolog): marker via orthology, IEA based on PTGS2 (Hsa)
- vegfa.S (vascular endothelial growth factor A S homeolog): marker via orthology, IEA based on VEGFA (Hsa)
- bank1.L (B cell scaffold protein with ankyrin repeats 1 L homeolog): implicated via orthology, IEA based on BANK1 (Hsa)
- bdnf.S (brain-derived neurotrophic factor S homeolog): marker via orthology, IEA based on BDNF (Hsa)
- vwf.L (von Willebrand factor L homeolog): marker via orthology, IEA based on VWF (Hsa)
- anxa5.S (annexin A5 S homeolog): implicated via orthology, IEA based on ANXA5 (Hsa)
- f2.L (coagulation factor II, thrombin L homeolog): marker via orthology, IEA based on F2 (Hsa)
- ifng.S (interferon gamma S homeolog): implicated via orthology, IEA based on IFNG (Hsa)
- lta.S (lymphotoxin alpha S homeolog): implicated via orthology, IEA based on LTA (Hsa)
- ptpn22.L (protein tyrosine phosphatase non-receptor type 22 L homeolog): implicated via orthology, IEA based on PTPN22 (Hsa)
- hmgb1.S (high mobility group box 1 S homeolog): marker via orthology, IEA based on HMGB1 (Hsa)
- esr1.L (estrogen receptor 1 L homeolog): implicated via orthology, IEA based on ESR1 (Hsa)
- adamts13.L (ADAM metallopeptidase with thrombospondin type 1 motif 13 L homeolog): marker via orthology, IEA based on ADAMTS13 (Hsa)
- il1r1.S (interleukin 1 receptor type 1 gene 1 S homeolog): implicated via orthology, IEA based on IL1R1 (Hsa)
- serpinf2.S (serpin peptidase inhibitor, clade F (alpha-2 antiplasmin, pigment epithelium derived factor), member 2 S homeolog): marker via orthology, IEA based on SERPINF2 (Hsa)
- esr2.L (estrogen receptor 2 L homeolog): implicated via orthology, IEA based on ESR2 (Hsa)
- fbn1.S (fibrillin 1 S homeolog): implicated via orthology, IEA based on FBN1 (Hsa)
- hgf.S (hepatocyte growth factor S homeolog): marker via orthology, IEA based on HGF (Hsa)
- mmp9.2.L (matrix metallopeptidase 9 gene 2 L homeolog): implicated via orthology, IEA based on MMP9 (Hsa)
- rbp4.S (retinol binding protein 4 S homeolog): marker via orthology, IEA based on RBP4 (Hsa)
- serpine1.L (serpin peptidase inhibitor, clade E (nexin, plasminogen activator inhibitor type 1), member 1 L homeolog): marker via orthology, IEA based on SERPINE1 (Hsa)
- ptgs2.L (prostaglandin-endoperoxide synthase 2 L homeolog): marker via orthology, IEA based on PTGS2 (Hsa)
- edn1.L (endothelin 1 L homeolog): marker via orthology, IEA based on EDN1 (Hsa)
- mmp1.L (matrix metallopeptidase 1 L homeolog): marker via orthology, IEA based on MMP1 (Hsa)
- jam3.S (junctional adhesion molecule 3 S homeolog): marker via orthology, IEA based on JAM3 (Hsa)
- gpx3.L (glutathione peroxidase 3 L homeolog): marker via orthology, IEA based on GPX3 (Hsa)
- ccl20.S (C-C motif chemokine ligand 20 S homeolog): marker via orthology, IEA based on CCL20 (Hsa)
- mmp9.S (matrix metallopeptidase 9 gene 1 S homeolog): implicated via orthology, IEA based on MMP9 (Hsa)
- il1b.L (interleukin 1 beta L homeolog): implicated via orthology, IEA based on IL1B (Hsa)
- stat4.L (signal transducer and activator of transcription 4 L homeolog): implicated via orthology, IEA based on STAT4 (Hsa)
- pecam1.L (platelet and endothelial cell adhesion molecule 1 L homeolog): marker via orthology, IEA based on PECAM1 (Hsa)
- gstm1.S (glutathione S-transferase mu 1 S homeolog): implicated via orthology, IEA based on GSTM1 (Hsa)
- c3.L (complement C3 L homeolog): marker via orthology, IEA based on C3 (Hsa)
- esr1.S (estrogen receptor 1 S homeolog): implicated via orthology, IEA based on ESR1 (Hsa)
- cxcl9.S (C-X-C motif chemokine ligand 9 S homeolog): marker via orthology, IEA based on CXCL9 (Hsa)
- cxcr3.L (C-X-C motif chemokine receptor 3 L homeolog): marker via orthology, IEA based on CXCR3 (Hsa)
- ifng.L (interferon gamma L homeolog): implicated via orthology, IEA based on IFNG (Hsa)
- col1a1.L (collagen, type I, alpha 1 L homeolog): marker via orthology, IEA based on COL1A1 (Hsa)
- f2.S (coagulation factor II, thrombin S homeolog): marker via orthology, IEA based on F2 (Hsa)
- lta.L (lymphotoxin alpha L homeolog): implicated via orthology, IEA based on LTA (Hsa)
- il13ra1.S (interleukin 13 receptor subunit alpha 1 S homeolog): implicated via orthology, IEA based on IL13RA1 (Hsa)
- gpx3.S (glutathione peroxidase 3 S homeolog): marker via orthology, IEA based on GPX3 (Hsa)
- flt4.L (fms related tyrosine kinase 4 L homeolog): marker via orthology, IEA based on FLT4 (Hsa)
- ngf.L (nerve growth factor L homeolog): marker via orthology, IEA based on NGF (Hsa)
- ngf.S (nerve growth factor S homeolog): marker via orthology, IEA based on NGF (Hsa)
- hgf.L (hepatocyte growth factor L homeolog): marker via orthology, IEA based on HGF (Hsa)
- cav1.S (caveolin 1 S homeolog): marker via orthology, IEA based on CAV1 (Hsa) | implicated via orthology, IEA based on CAV1 (Hsa)
- arpc2.S (actin related protein 2/3 complex subunit 2 S homeolog): marker via orthology, IEA based on ARPC2 (Hsa)
- anxa5.L (annexin A5 L homeolog): implicated via orthology, IEA based on ANXA5 (Hsa)
- arpc2.L (actin related protein 2/3 complex subunit 2 L homeolog): marker via orthology, IEA based on ARPC2 (Hsa)
- hnrnpl.S (heterogeneous nuclear ribonucleoprotein L S homeolog): implicated via orthology, IEA based on HNRNPL (Hsa)
- mmp9.2.S (matrix metallopeptidase 9 gene 2 S homeolog): implicated via orthology, IEA based on MMP9 (Hsa)
- kdr.S (kinase insert domain receptor S homeolog): marker via orthology, IEA based on KDR (Hsa)
- serpinf2.L (serpin peptidase inhibitor, clade F (alpha-2 antiplasmin, pigment epithelium derived factor), member 2 L homeolog): marker via orthology, IEA based on SERPINF2 (Hsa)
- il6.L (interleukin 6 L homeolog): marker via orthology, IEA based on IL6 (Hsa)
- il6.S (interleukin 6 S homeolog): marker via orthology, IEA based on IL6 (Hsa)
- cxcr6.L (chemokine (C-X-C motif) receptor 6 L homeolog): marker via orthology, IEA based on CXCR6 (Hsa)
- cd86.L (T-lymphocyte activation antigen CD86 L homeolog): implicated via orthology, IEA based on CD86 (Hsa)
- slc11a1.L (solute carrier family 11 member 1 L homeolog): implicated via orthology, IEA based on SLC11A1 (Hsa)
- jam3.L (junctional adhesion molecule 3 L homeolog): marker via orthology, IEA based on JAM3 (Hsa)
- fbn1.L (fibrillin 1 L homeolog): implicated via orthology, IEA based on FBN1 (Hsa)
- cd86.S (T-lymphocyte activation antigen CD86 S homeolog): implicated via orthology, IEA based on CD86 (Hsa)
- col1a1.S (collagen, type I, alpha 1 S homeolog): marker via orthology, IEA based on COL1A1 (Hsa)
- notch4.S (notch 4 S homeolog): implicated via orthology, IEA based on NOTCH4 (Hsa)
- cxcl10.L (C-X-C motif chemokine ligand 10 L homeolog): marker via orthology, IEA based on CXCL10 (Hsa)
- il1b.S (interleukin 1 beta S homeolog): implicated via orthology, IEA based on IL1B (Hsa)
- bdnf.L (brain-derived neurotrophic factor L homeolog): marker via orthology, IEA based on BDNF (Hsa)
- serpine1.S (serpin peptidase inhibitor, clade E (nexin, plasminogen activator inhibitor type 1), member 1 S homeolog): marker via orthology, IEA based on SERPINE1 (Hsa)
- cxcl10.S (C-X-C motif chemokine ligand 10 S homeolog): marker via orthology, IEA based on CXCL10 (Hsa)
- agt.S (angiotensinogen S homeolog): marker via orthology, IEA based on AGT (Hsa)
- ace.L (angiotensin I converting enzyme L homeolog): marker via orthology, IEA based on ACE (Hsa)
- cfb.L (complement factor B L homeolog): marker via orthology, IEA based on CFB (Hsa)
- ccl20.L (C-C motif chemokine ligand 20 L homeolog): marker via orthology, IEA based on CCL20 (Hsa)
- il13ra1.L (interleukin 13 receptor subunit alpha 1 L homeolog): implicated via orthology, IEA based on IL13RA1 (Hsa)
- hnrnpl.L (heterogeneous nuclear ribonucleoprotein L L homeolog): implicated via orthology, IEA based on HNRNPL (Hsa)
- agt.L (angiotensinogen L homeolog): marker via orthology, IEA based on AGT (Hsa)
- cfb.S (complement factor B S homeolog): marker via orthology, IEA based on CFB (Hsa)
- flt4.S (fms related tyrosine kinase 4 S homeolog): marker via orthology, IEA based on FLT4 (Hsa)
- mmp1.S (matrix metallopeptidase 1 S homeolog): marker via orthology, IEA based on MMP1 (Hsa)
- cp.L (ceruloplasmin (ferroxidase) L homeolog): marker via orthology, IEA based on CP (Hsa)
- cxcr3.S (C-X-C motif chemokine receptor 3 S homeolog): marker via orthology, IEA based on CXCR3 (Hsa)
- c3.S (complement C3 S homeolog): marker via orthology, IEA based on C3 (Hsa)

Further genes annotated to more specific terms (16):
- top2a.L (DNA topoisomerase II alpha L homeolog)
- jak2.L (Janus kinase 2 (a protein tyrosine kinase) L homeolog)
- wrn.L (Werner syndrome, RecQ helicase-like L homeolog)
- irak1.S (interleukin 1 receptor associated kinase 1 S homeolog)
- tlr2.S (toll like receptor 2 S homeolog)
- adipoq.L (adiponectin, C1Q and collagen domain containing L homeolog)
- tlr2.L (toll like receptor 2 L homeolog)
- il10.S (interleukin 10 S homeolog)
- ctss.L (cathepsin S L homeolog)
- cenpc.L (centromere protein C L homeolog)
- adipoq.S (adiponectin, C1Q and collagen domain containing S homeolog)
- ctss.S (cathepsin S S homeolog)
- il10.L (interleukin 10 L homeolog)
- jak2.S (Janus kinase 2 (a protein tyrosine kinase) S homeolog)
- irak1.L (interleukin 1 receptor associated kinase 1 L homeolog)
- tap2.L (transporter 2, ATP-binding cassette, sub-family B (MDR/TAP) L homeolog)

Disease: systemic scleroderma
A scleroderma that is characterized by fibrosis (or hardening) of the skin and major organs, as well as vascular alterations, and autoantibodies.
Identifier: DOID:418
Synonyms: progressive scleroderma; progressive systemic sclerosis; scleroderma syndrome; systemic sclerosis
Parent terms: is a scleroderma
Child terms with annotated genes: limited scleroderma (12); diffuse scleroderma (23)
